familial hemiplegic migraine 3
Rattus norvegicus, Rat Genome Database disease ontology annotations

A familial hemiplegic migraine that has material basis in heterozygous mutation in SCN1A on 2q24.3.

Identifier: DOID:0111183
Synonyms: familial hemiplegic migraine, type 3; FHM3; MHP3
Parent terms: is a familial hemiplegic migraine
Evidence codes: ISO sequence orthology

Genes annotated directly (1):
- Scn1a (sodium voltage-gated channel alpha subunit 1): ISO from CTD; ISO from OMIM; ISO from ClinVar PMID:11254445
